Organism: Mus musculus
Source: Mouse Genome Informatics, Mammalian Phenotype annotations of single-gene genotypes

Genes whose perturbation gives this phenotype (4):
- Acd (adrenocortical dysplasia): Acd<acd>/Acd<acd> PMID:8014601
- Nos2 (nitric oxide synthase 2, inducible): Nos2<tm1Mrl>/Nos2<tm1Mrl> PMID:16631135
- Ogn (osteoglycin): Ogn<tm1Hds>/Ogn<tm1Hds> PMID:21664248
- Crh (corticotropin releasing hormone): Crh<tm1Maj>/Crh<tm1Maj> PMID:10686522

Further genes annotated to more specific terms (36):
- Serpina6 (serine (or cysteine) peptidase inhibitor, clade A, member 6)
- Ddx20 (DEAD box helicase 20)
- Armc5 (armadillo repeat containing 5)
- Sox2 (SRY (sex determining region Y)-box 2)
- Ptger3 (prostaglandin E receptor 3 (subtype EP3))
- Pax6 (paired box 6)
- Nr3c1 (nuclear receptor subfamily 3, group C, member 1)
- Pde8b (phosphodiesterase 8B)
- Cnr1 (cannabinoid receptor 1)
- Anxa1 (annexin A1)
- Cyp11b1 (cytochrome P450, family 11, subfamily b, polypeptide 1)
- Scg5 (secretogranin V)
- Phf6 (PHD finger protein 6)
- Grid2 (glutamate receptor, ionotropic, delta 2)
- Lhx3 (LIM homeobox protein 3)
- Drd2 (dopamine receptor D2)
- Avpr1b (arginine vasopressin receptor 1B)
- Cyp11a1 (cytochrome P450, family 11, subfamily a, polypeptide 1)
- Mrap (melanocortin 2 receptor accessory protein)
- Cort (cortistatin)
- Ucn2 (urocortin 2)
- Insm1 (insulinoma-associated 1)
- Ntrk2 (neurotrophic tyrosine kinase, receptor, type 2)
- Lep (leptin)
- Ptger1 (prostaglandin E receptor 1 (subtype EP1))
- Agtr2 (angiotensin II receptor, type 2)
- Gnrh1 (gonadotropin releasing hormone 1)
- Sstr2 (somatostatin receptor 2)
- Star (steroidogenic acute regulatory protein)
- Lif (leukemia inhibitory factor)
- Tbx19 (T-box 19)
- Tlr2 (toll-like receptor 2)
- Pomc (pro-opiomelanocortin-alpha)
- Cpe (carboxypeptidase E)
- Pcsk1 (proprotein convertase subtilisin/kexin type 1)
- Mc2r (melanocortin 2 receptor)

Phenotype: abnormal adrenocorticotropin level
anomaly in the level of the pituitary hormone that stimulates the secretion of adrenal cortical steroids and induces growth of the adrenal cortex
Identifier: MP:0003966
Synonyms: abnormal levels of ACTH; abnormal levels of adrenocorticotropic hormone; abnormal levels of adrenocorticotropin; abnormal levels of adrenotropic hormone; abnormal levels of adrenotropin
Parent terms: is a abnormal pituitary hormone level
Child terms with annotated genes: decreased adrenocorticotropin level (18); increased adrenocorticotropin level (21)
